Organism: Mus musculus
Source: singleCellBase
Tissue: Muller glia

Markers, PMID 33004674 (3):
- Lhx1 (LIM homeobox protein 1)
- Onecut2 (one cut domain, family member 2)
- Onecut1 (one cut domain, family member 1)

Cell type: Horizontal cells, Muller glia
Papers: Gene regulatory networks controlling vertebrate retinal regeneration
